Bietti crystalline dystrophy ORPHA:41751
Homo sapiens, Enrichr library Orphanet Augmented 2021

Set type: genes associated with a disease
Resource: http://www.orphadata.org/

Genes (101):
KLKB1, CAPN3, CPQ, ACACB, PAG1, CCDC146, CARINH, ZBTB20, BTN3A3, DPYD, P2RX7, SAR1B, CD163, MR1, ZNF280D, PARP15, LPAR6, MTMR10, ABCA6, ITIH4, ITSN2, FGL2, ABCA9, MS4A7, TMEM220,
SPG11, SMARCA2, SAMD9L, TMEM176A, SYNE1, NAIP, TMT1A, N4BP2L2, CIITA, ACADSB, RORA, TNFRSF14, CLN5, GBP4, ASPA, XAF1, GPR34, MPEG1, KAT2B, ECHDC2, GIMAP5, ABCA5, BCO2, GOLGA8N, ADH1B,
VPS13C, VSIG4, FMO5, PPARA, LYST, APOL6, PIK3R1, DGLUCY, ZMAT1, GSAP, FBXO25, SP100, APOL1, ALPK1, CFLAR, CD302, C1QB, NHLRC3, FCGR3A, SLC46A3, CARF, PHC3, DNAH1, SETDB2, CYP4V2,
C1QC, CD84, C2, GABPB2, LONP2, CTSS, MS4A6A, CLK4, GTF2IRD2B, NR3C2, SLC25A16, RNASEL, GANC, KLHDC1, CTSO, TMEM50B, MMAA, CREBRF, PCGF5, GTF2IRD2, N4BP2L1, AMY2B, UBA7, GPR155, TAPT1,
C1QA
